Organism: Xenopus tropicalis
Source: Alliance of Genome Resources disease annotations
Evidence codes: IEA electronic annotation

Associated genes (2):
- pole (polymerase (DNA directed), epsilon, catalytic subunit): implicated via orthology, IEA based on POLE (Hsa)
- rnf43 (ring finger protein 43): implicated via orthology, IEA based on RNF43 (Hsa)

Disease: ascending colon cancer
Identifier: DOID:218
Synonyms: Ca ascending colon; malignant neoplasm of right colon; malignant tumor of ascending colon
Parent terms: is a colon cancer
